neuron fate commitment (GO:0048663)
Rattus norvegicus, miEAA, GO Annotations indirect mature

microRNAs (8):
rno-miR-206-3p, rno-miR-200a-3p, rno-miR-146a-5p, rno-miR-34a-5p, rno-miR-34a-3p, rno-miR-31a-5p, rno-miR-1-3p, rno-miR-29a-3p
